Transcription factor: ZNF706 (zinc finger protein 706)
Species: Homo sapiens
Database: ChEA3 tissue library, other lower GI
Content: genes co-expressed with the factor in samples of this tissue

Co-expressed genes (300):
GABARAPL2, MALSU1, C1orf52, SMNDC1, FKBP3, TMEM126B, NDUFAB1, SFT2D1, SMIM20, TIMM8A, TMEM50B, ZBED11, PARL, PSMA3, POMP, CISD1, CMC1, BBS7, RWDD3, RBIS, PHYH, MTND5P11, MRPS14, MRPL19, SS18L2,
FIZ1, CISD2, PPCS, COA5, ISCA2, MAIP1, NDUFB6, CTD-3092A11.1, IER3IP1, MRPS28, CDC37L1, AC009133.22, C1orf50, RP11-599B13.6, GLRX2, C11orf71, COIL, POLR3GL, PTS, TMEM70, ING2, MRPL34, RTP4, RPA3, PEX11B,
VMA22, ZCCHC10, CHCHD4, CIAO2A, MAT2B, MRPL50, TTC1, ABCC11, MRPL13, CDC26, RSBN1, SDHAF3, PSMG1, PSMA1, NDUFS3, CAMLG, IFTAP, ACOT13, PEX39, TMEM14C, MRPL32, CYP2R1, MRPS35, RALA, AK6,
ABITRAM, DCUN1D5, THAP2, THOC7, HIKESHI, TATDN1, SMIM10L1, SPRYD7, ZNF749, ALKBH7, CHURC1, METTL5, PLPP5, POLR2K, ZNF138, DNAJC30, EIF1B, JAGN1, UQCC6, MRPL23, CRIPT, KGD4, TDG, VPS29, SBDSP1,
FUNDC1, SWI5, MRPL58, MRPL47, PIGF, SPAG16, MTRES1, MTIF3, UQCRB, COPS5, ALG5, LSM2, BORCS5, RABIF, ANKRD13C-DT, RPL23AP82, TMEM14B, PSME3IP1, ZSWIM7, RPS19BP1, LSM5, UBE2B, DHRS4, SMIM11B, PFDN4,
LRR1, MTX2, SCAND1, RAB4B-EGLN2, PPFIA3, MIX23, C18ORF21, BOLA2, NCBP2AS2, POP5, SPATC1L, JMJD7, ZC3H15, FAM50B, FBXL15, TP53I3, LEPROTL1, NUDT15, NFU1, XTBD1, MRPS24, NMRK1, MKKS, RGS10, YEATS4,
PMVK, TRIAP1, ARIH2OS, ATG14, SHLD1, MRPS11, BLVRB, GTF2A2, C8orf76, PEX11A, NOSIP, EXOSC4, CAMTA1, EAPP, GNB1L, MRPL2, BORCS7, ACTR6, POP7, DHRS12, SDR42E2, COA4, AC007325.4, SUPT4H1, MVB12A,
DNAJC19, YIPF1, ALG1, PUS3, TMEM14A, MRPL15, VCF1, COQ10B, ING1, ARF4, EXOSC1, MBIP, SF3B6, RPL7AP8, BEX4, SMIM19, NDUFB5, SPCS1, SSB, ASTE1, TRMT61B, THAP5, UBE2V2, SCO2, RP11-196G11.1,
RNF7, SKA2, ATP6V1G2-DDX39B, FAM185A, ANAPC13, DNAJC12, POLR1D, TMEM126A, GAR1, PLGRKT, IRAK1BP1, GGCT, C18orf32, KRT10, NIPSNAP3A, RPL35P4, NUDT5, TMEM220, GEMIN7, MRPL43, ETV2, NAA20, UQCC3, RWDD1, TMSB15B,
MCTS1, THYN1, NPRL2, SNX24, TPRKB, VDAC3, PLPBP, FBXO4, DMAP1, AJM1, DNPH1, TBCC, ADPRM, ASCC1, TM2D1, NDUFAF4, ITGB3BP, LAMTOR1, FLYWCH2, MYL5, TCEAL8, SNAPIN, VBP1, SSR3, COMMD3-BMI1,
ZCWPW1, NOL7, RPP25L, RP11-644F5.10, PSORS1C1, GPANK1, GLO1, RPL5P30, NXT1, ATP5PO, IFT25, CCDC51, NDUFAF1, MAGOHB, RP11-80H18.3, THUMPD2, PUSL1, GARIN5A, ACYP1, CLDND2, COMMD1, DUSP12, NUDCD2, METTL25, RPL24P4,
RPL26L1, PYCARD, MRPS18C, SIRT6, ZNF576, FAM217B, DCAF6, CREM, LIPT1, RRS1, TSFM, HCCS, CHCHD7, DOHH, PCMT1, GTF2E2, BBLN, LIAS, SNRPA1, SUMO1, CMC2, DMAC1, REX1BD, PAFAH1B3, TSTD2
